Phenotype: increased blood osmolality
Species: Mus musculus
Database: Mouse Genome Informatics, Mammalian Phenotype annotations of single-gene genotypes
Description: increase in the concentration of ions in the blood compared to the normal state
Identifier: MP:0008997
Parent terms: is a abnormal blood osmolality

Genes whose perturbation gives this phenotype (14):
- Aqp1 (aquaporin 1): Aqp1<tm1Ask>/Aqp1<tm1Ask> PMID:9468475
- Aqp2 (aquaporin 2): Aqp2<tm1Ask>/Aqp2<tm1Ask> PMID:11035038; Aqp2<cph>/Aqp2<cph> PMID:16641094
- Aqp3 (aquaporin 3): Aqp3<tm1Ask>/Aqp3<tm1Ask> PMID:10737773
- Atp6v0a4 (ATPase, H+ transporting, lysosomal V0 subunit A4): Atp6v0a4<tm1.1Fekf>/Atp6v0a4<tm1.1Fekf> PMID:22872862
- Cln3 (CLN3 lysosomal/endosomal transmembrane protein, battenin): Cln3<tm1Blda>/Cln3<tm1Blda> PMID:20219947
- Kcne1 (potassium voltage-gated channel, Isk-related subfamily, member 1): Kcne1<tm1Sfh>/Kcne1<tm1Sfh> PMID:11438691
- Pla2g4a (phospholipase A2, group IVA (cytosolic, calcium-dependent)): Pla2g4a<tm1Jvb>/Pla2g4a<tm1Jvb> PMID:11249852
- Rln1 (relaxin 1): Rln1<tm1Wint>/Rln1<tm1Wint> PMID:9886856
- Slc2a2 (solute carrier family 2 (facilitated glucose transporter), member 2): Slc2a2<tm1Thor>/Slc2a2<tm1Thor> PMID:9354799
- Slc4a1 (solute carrier family 4 (anion exchanger), member 1): Slc4a1<tm1Llp>/Slc4a1<tm1Llp> PMID:17409310
- Trpv1 (transient receptor potential cation channel, subfamily V, member 1): Trpv1<tm1Jul>/Trpv1<tm1Jul> PMID:16327782
- Trpv4 (transient receptor potential cation channel, subfamily V, member 4): Trpv4<tm1Rck>/Trpv4<tm1Rck> PMID:14581612
- Umod (uromodulin): Umod<tm1.1Rvt>/Umod<+> PMID:28325753; Umod<tm1.1Rvt>/Umod<tm1.1Rvt> PMID:28325753
- Vamp8 (vesicle-associated membrane protein 8): Vamp8<tm1.1Hong>/Vamp8<tm1.1Hong> PMID:19841070
